# shoulder girdle muscle weakness

Organism: Homo sapiens
Source: Harmonizome dataset HPO Gene-Disease Associations
Set type: phenotype
Association: gene-phenotype associations by mapping disease genes to disease phenotypes
Measurement: association by data aggregation

The shoulder, or pectoral, girdle is composed of the clavicles and the scapulae. Shoulder-girdle weakness refers to lack of strength of the muscles attaching to these bones, that is, lack of strength of the muscles around the shoulders. (Human Phenotype Ontology, HP_0003547)

Genes (10):
- ANO5 (anoctamin 5)
- DNAJB6 (DnaJ heat shock protein family (Hsp40) member B6)
- FKRP (fukutin related protein)
- HNRNPDL (heterogeneous nuclear ribonucleoprotein D like)
- LMNA (lamin A/C)
- MATR3 (matrin 3)
- MYOT (myotilin)
- TNPO3 (transportin 3)
- TRIM32 (tripartite motif containing 32)
- VCP (valosin containing protein)

Link: http://compbio.charite.de/hpoweb/showterm?id=HP:0003547
